Set: Cerebellar liponeurocytoma
Species: Homo sapiens
Database: Enrichr library Rare Diseases AutoRIF Gene Lists
Set type: genes associated with a disease
Resource: https://amp.pharm.mssm.edu/geneshot/

Genes (12):
MKI67 ATOH1 IDH1 FABP4 C2 APC TP53 NEUROG1 SRI KY E2F6 GFAP
